Lung V2 (HLCA)-ann Level 5-Club (Non-Nasal)
Homo sapiens, Enrichr library Azimuth 2023

Set type: marker genes of a cell type
Resource: https://azimuth.hubmapconsortium.org/

Genes (9):
TFF3, GSTA1, BPIFB1, SCGB1A1, TSPAN8, HES4, PIGR, MSMB, CYP2F1
